Gene set: LINC00960
Species: Homo sapiens
Database: Enrichr library lncHUB lncRNA Co-Expression
Set type: genes whose expression correlates most with the named gene across public RNA-seq samples
Resource: https://amp.pharm.mssm.edu/lnchub/

Genes (100):
STPG2 TANGO2 COX7C ATP6V0D2 EVI5L LRRC14B DMRT2 DEFB1 SLC2A4 DNASE1 BSND ST8SIA5 ALS2CL TRPC3 NUDT22 COX5A NDUFA6 C3orf18 ANKRD9 IL18 CYCS TMEM61 FAM86B1 KCNN1 ODAD3
HYAL1 SLC25A3 PLA2G4F GALNT17 ESRRA ZNF717 FAM86B2 AMPD3 ATG4D TMEM129 MYO1H CCDC68 IDH3A TRIM50 CLCNKB MUC20 IQCF6 PMPCB COX6A1 INSYN1 NSUN7 RPP14 SULT1C2 SGK2 TMPRSS11E
SLC39A13 ANO10 CLNK TBC1D1 PACRG TMEM38A GNA11 FRMD7 ATP6V1B1 DGLUCY NRG2 TMEM213 AGPAT5 ATP6V1F UPP1 KLK15 PLEKHD1 GPRC6A PRKAG2 ATP6V0A4 CKMT2 SMIM5 PVALB SLC16A8 LOXHD1
ZNF165 FOXI1 CLN8 SLC4A1 PRDM4 UBE2Q2P16 GAS2L1 PSG9 HCN2 TBC1D14 DUSP15 FRG2C PPARGC1A FAM131C FRG2B C18ORF21 TFCP2L1 KLHL3 PLEKHJ1 ME3 ZDHHC23 RDH13 UQCRC1 MAEA CPT1B
